Thyroid Hormone Resistance Syndrome
Homo sapiens, Enrichr library DisGeNET

Set type: genes associated with a disease
Resource: https://www.disgenet.org

Genes (36):
BEST1, CHNG3, DDX25, DMD, FGF23, FGR, GHRH, GNAS, LCOR, NCOA1, NCOA2, NCOA3, NCOR1, NCOR2, NR1D1, PAX8, PTH, RXRG, SECISBP2, SHBG, SKAP1-AS2, SLC16A2, SLC26A4, SRC, THRA,
THRB, TRB, TRH, TRHR, TRU-TCA1-1, TSHB, TSHR, TTR, TXNRD2, XPR1, ZNF764
